Organism: Homo sapiens
Source: Harmonizome dataset Pathway Commons Protein-Protein Interactions
Set type: interacting protein
Association: protein-protein associations from low-throughput or high-throughput protein-protein interaction data
Measurement: association by data aggregation

Genes (677):
KRT75, LAP3, SFN, RAB33B, WDR26, RAB5B, YWHAB, TCP1, F7, NBR1, H2BC21, DAZAP1, ILF2, DDX1, DDX3X, SNRPG, PSMB5, SAMHD1, CFL1, PJA2, PWP1, PRPF39, CLIC1, EFHD2, G3BP1,
CLTA, PDXK, ANXA7, NCOA7, COPZ1, ATP6V1H, GABARAP, NUP210, COG1, RPL5, PPIB, HNRNPH3, PCBD1, NXF1, STAT1, TNPO1, QPCT, MAP7, SEPTIN9, RBM34, SRP14, XPOT, SERPINB4, SCP2, ANXA2,
CSE1L, S100A9, MYH14, TPM3, CYFIP1, RPS4X, BRIX1, NCKAP1, PSMB2, KNTC1, RPS10, PRDX4, TKFC, RPS5, RPTN, TMPO, STARD10, IQGAP1, C18orf32, PLEC, TRIM28, EIF5A2, RAB11B, HSPD1, MSN,
SAFB2, FUBP1, DNM2, PTER, TENM3, RBBP4, KRT16, SRP68, U2SURP, RPS18, HMGB1, ARRB1, FLG2, CDK4, PDIA6, ENO2, ACTBL2, COPB1, SF3B3, TMEM160, HADHA, BZW1, RSL1D1, EHD1, VIM,
ATP5F1A, VSNL1, RPS23, ACADM, EXOC4, MYH11, APOBEC3B, MX1, COPS7A, PLS1, TEX10, HSPB1, PFKM, TALDO1, HSPE1, CAPZB, HNRNPF, KBTBD7, CAT, CLTCL1, IGF2BP1, PGK1, KRT5, HSP90AA1, MOV10,
PRKDC, XPO1, COPS6, KHSRP, PRMT5, PRKCA, CCT3, PFKP, ELOB, RACK1, UBQLN1, SKP1, SDHB, XRN2, ACACA, TXN, EIF5A, TPT1, UBXN7, RPL10L, HNRNPH1, PRPS2, ELMO1, RBM14, FUS,
SEPTIN2, PAICS, ST13P4, TUBB1, RAB39A, GDI1, SRRT, NAP1L1, NPM1, SQSTM1, ATP5MG, PIK3CG, PABPN1, SNRPC, RPLP1, KRT82, SNRNP200, ALDOC, RCN2, ATG4B, DCTN2, DHX9, HNRNPK, AIFM1, TUBB,
AP1B1, RO60, LGALS4, CAD, RPS14, RPL4, C11orf58, SERPINB6, MINPP1, DNAJB1, KRT13, POF1B, UBR5, COPS2, EEF1A1, CBS, ATP6V1B2, HSP90AB1, PCBP2, CCDC22, RPL31, ANXA4, BUB3, RDX, DDB1,
ACTN1, DNAAF5, PTBP1, SNX2, ALYREF, COG4, RPL23A, ZW10, RPL3, TRA2A, ATP5F1C, VHL, H1-2, HSPA8, SGTA, DSP, PLOD3, PRDX3, DOK1, DNAJC10, UBA1, CDC5L, DDX17, KRT10, PRPH,
VTN, S100A8, UBR4, STBD1, COPS5, KYAT3, IPO5, NUCLEOLIN, HSPA9, ECH1, CAPG, RPS16, AIMP1, RABGAP1, COXFA4, CALR, MYO6, TRAP1, SEC24C, PDCD6, KRT14, PKM, MYL6, RPL11, CLINT1,
ATP5F1B, PDIA3, SNRPD1, MYO1C, HSPH1, DCAF1, TLN1, ATP5PO, KIF5B, HSPA7, HNRNPDL, ALDH9A1, RPS13, XPO5, HACD3, RBMXL2, RPS19, RPL6, IQGAP3, XRCC6, SLC25A5, HNRNPUL1, PABPC4, NADSYN1, TNRC6B,
RPL15, EEF1A2, SUPT16H, HNRNPR, BZW2, IGHG2, UBR2, AMFR, RAB7A, NUP214, TBC1D2B, CUL2, HNRNPA1, PLOD1, CIRBP, S100A16, CYP4Z2P, PRKCI, HSD17B10, LTN1, KRT24, DCD, MYL12B, PRPF19, ARF1,
BRWD1, DSG1, GNE, NUP42, NOTCH1, MYH9, KLHDC3, IMPDH2, CCT4, COPS3, COPS7B, RPL7A, KRT6A, LGALS3BP, ACTA2, SRSF3, RAB10, RPN1, ACTG1, CPSF6, MCM3, HSPA6, MYBBP1A, LGMN, SEC23A,
JUP, MAPK8, NME1, HNRNPA3, MYL6B, VPS35, LYAR, UBC, TOP1, TAF15, HPRT1, UNC45A, ELOC, FANCI, RBX1, TMED10, GTF2I, TIMM50, AHCY, KPNB1, CAPZA2, ARCN1, VAC14, KLC4, LETM2,
BABAM2, HADHB, COPG2, KRT9, ACSL4, RPL13A, NUP88, CASP3, RPS24, NEK9, DLD, PFN2, EZR, KRT1, RPL19, PFKFB2, KRT2, DYNC1H1, TGM1, RCBTB1, GLMN, MTHFD1, TTC39B, NUDT1, SERPINB3,
DUT, HNRNPU, UBXN1, DSTN, NIPSNAP2, ANXA1, TUBA1C, HSPA5, C1QBP, PFN1, PGAM2, SERPINB2, PSMB1, AHNAK, PSMA6, ANPEP, EXOSC9, ARHGAP1, RPL10A, H2AC4, SNRPD2, ELAVL1, HUWE1, SSB, RPS8,
SRSF1, RAB11A, COG6, YAE1, RPL22, PYGB, CLTC, MDH2, GABARAPL1, RBM39, H2BC13, LMNA, NEDD4, FIG4, G6PD, RPL27, STRN3, HNRNPH2, CCT2, CUL1, H4C6, HSPA1B, GPC6, OSBP, RPL18,
KLHL22, TIAL1, GYG1, WDR77, ARHGDIB, GRWD1, CUL4A, SMG1, DLAT, HSPA4, LLGL1, HSPA1L, RAB5C, PRMT1, IGKV1-5, TIA1, CES2, LASP1, AGR2, CSTB, IPO4, SPTBN1, EIF4A1, COPA, XPO7,
EPB41L2, KRT76, PCNA, IGHM, FTSJ3, ANXA11, GABARAPL2, UBR1, PPP2R2B, ALB, GPN1, MAPK3, TOPORS, PHB1, FLCN, LSM2, MYO1E, WDR45B, PABPC1, AMPD1, HNRNPD, MYO1F, SNRPD3, ILF3, RAC1,
COPS8, TP53I3, GPA33, FASN, DNAAF4, HSP90B1, PRDX6, ECPAS, TRIM21, PRPF38B, WBP2, SERPINB1, PCBP1, SSR4, RPL24, LDHA, NIPSNAP1, RPS7, MYO1B, EPDR1, EWSR1, PPP2CA, KLHL13, MIF, RPL12,
SERPINB13, KARS1, DDX21, LGALS7B, ACTB, BCKDHA, CARM1, NTPCR, GFAP, KRT4, NSMAF, RPL14, CTSA, AGL, PLEK2, VDAC2, DHX15, CTPS1, SEPTIN7, FANCD2, GSN, BRWD3, ESYT1, GYS1, CUL4B,
ANK2, POLR2A, PIP4K2C, RPS3, BPNT1, PRDX1, PPIA, SNRPE, U2AF2, ACSS2, GART, DGAT2L7P, RPL30, TAGLN2, CBR3, RPL13, SEC24B, HSP90AA2P, PSMC3, CD9, TUBA4A, ATG7, SET, KRT3, CAPZA1,
CRKL, KBTBD6, ASAH1, SSBP1, YWHAE, CYP2C8, IQGAP2, ALDH3A2, OXSR1, EFTUD2, RBBP6, KRT6C, SYNCRIP, PKP1, SDHA, RAB15, EPPK1, RPS17, S100A11, KRT6B, PLCD3, RAB1A, HNRNPL, OLA1, RSU1,
RPS2, CCT8, FNIP1, CALML5, PLIN3, COPS4, RTCB, ATG2A, GAPDH, COPG1, CTSD, PRRC2C, AP3S1, PRKAR1A, EEF1G, UBE2O, SRSF5, HSD17B4, UBA52, DTYMK, MCM5, KRT77, FNTB, RPL36, SERBP1,
CAND1, MVB12A, ARFGEF2, HNRNPAB, KLHL12, KEAP1, HNRNPC, FLNB, SFPQ, DSC2, PRDX2, DHX30, ACOX1, DRG1, COPB2, RPS6, KLHDC2, SNRPB, GSTP1, RPS9, EEF1B2, BAG6, PHGDH, YTHDC2, FLNC,
NACA, PFKL, RCC2, DDX5, HNRNPM, SRSF7, RPL8, DDOST, HNRNPA2B1, TF, AGO2, PIP, MROH1, TUBB4B, COASY, FAM91A1, SLC25A3, PLA2G4A, RAC2, SNRNP70, RPLP0, PLS3, CANX, NIF3L1, CSRP2,
IGF2BP3, TFG, EEF2, CUL3, ENO1, SPTAN1, ATG3, PPP2R1A, SEC24A, RANBP6, AGO1, STAT3, RPS20, KRT17, H1-10, RUVBL2, RPLP2, BIRC2, RAN, NUDT21, FLNA, ALDH2, SRP72, TAF1, RPL21,
MATR3, YWHAZ

Gene list: WDR11
WD repeat domain 11. This gene encodes a member of the WD repeat protein family. WD repeats are minimally conserved regions of approximately 40 amino acids typically bracketed by gly-his and trp-asp (GH-WD), which may facilitate formation of heterotrimeric or multiprotein complexes. Members of this family are involved in a variety of cellular processes, including cell cycle progression, signal transduction, apoptosis, and gene regulation. This gene is located in the chromosome 10q25-26 region, which is frequently deleted in gliomas and tumors of other tissues, and is disrupted by the t(10;19) translocation rearrangement in glioblastoma cells. The gene location suggests that it is a candidate gene for the tumor suppressor locus. [provided by RefSeq, Jul 2008] (NCBI Entrez Gene Database, 55717)
Link: http://www.ncbi.nlm.nih.gov/gene/55717
